Organism: Homo sapiens
Source: ChEA3 tissue library, adipose
Content: genes co-expressed with the factor in samples of this tissue

Co-expressed genes (300):
KMT2C, SMAD2, SLFN12L, ERVW-1, CCDC30, CFAP69, BAZ2B, MPV17L, DDHD1, XRCC2, ZNF471, FBXO15, SHPRH, RDH16, CTCFL, CCDC169, TPH2, MDM4, MYCBP2, ACSM2A, TCAF2, KMT2A, ZNF264, PHF3, AKR1B15,
ALMS1, INO80C, TEX9, HECTD4, TUT4, RP11-536C10.3, ATF7IP, ADAM32, MTRFR, MBD5, EPPIN, AGO3, ASH1L, TTC34, ALG11, AC008072.1, RP11-124L9.2, KANSL1, POTEC, USF3, EFHC1, MYLK3, NRDE2, NOPCHAP1, RP11-386I23.1,
CHP2, PLEKHA5, BCAS3, CSPG4P12, EFCAB6, UGT1A1, STK3, ZNF814, VPS13B, GADL1, ZNF670-ZNF695, FCRL5, RP11-454F8.2, GALR1, HTN1, BRD10, SERPINA10, LPP, C4BPB, PCM1, FBXL20, SZT2, RP11-15J10.8, ANKRD36B, CYB5R5,
REL, RP11-484L7.2, RP11-9J18.1, UBN2, SYNE2, RBM28, UTRN, SMG1, FGF13, INTU, ZBTB37, CFAP251, KYNU, CCDC122, CSMD3, SPDYE16, ZSCAN30, CFLAR, SCAPER, ZNF407, PRDM7, GLB1L3, TSEN2, HELZ, TAF8,
RREB1, SPATA6L, CCDC171, TIGD1, ZNF7, LHFPL5, B4GALNT2, ZNF429, CYB5R4, ZNF347, CHD9, ZNF562, FBXL2, DRC8, CAPS2, ANKRD20A19P, DMD, CCDC90B, BLTP1, RP1-76C18.1, CCDC144A, KCNV1, EYS, ASB4, ABI2,
VPS13D, RP11-646I6.3, RAD51D, KALRN, CTD-2554C21.2, IQCF3, KAT6A, ADGB, BDP1, HTRA4, CLASP1, SHISA9, RP11-455G16.1, MCM9, NOTCH2NLA, RSF1, RP11-203I2.2, RP11-274B21.1, NF1, ZNF236, ATP10B, MYORG, CCDC125, EFCAB5, ZNF791,
ASB3, BEST3, EP300, CPLANE1, ZNF8, DIP2C-AS1, WNK1, PDE6A, PATE4, WTIP, PTPRS, AKAP9, ZNF493, GIGYF2, CCSER1, HERC1, NFIA, LINC02898, PRRC2C, CREBBP, DDX3P1, LRIG2, MAK, ZNF292, KIF1B,
MAML2, TRAPPC3L, UNC80, FAM193A, POTEI, GATAD2B, CHD6, ZNF587, SPINK9, ZBTB25, CNOT4, BPTF, CEACAM8, RP11-749H20.3, ARID1B, RPAP2, BOD1L1, ZFYVE26, LARP4B, RP11-10O17.1, OPRM1, EP400P1, DIAPH2, ACSM2B, NBPF9,
ESR2, TSPAN19, NIPBL, ABCC9, KLRD1, SPEN, KIAA2012, CYP3A5, NPIPB4, CYP46A1, ZFHX4, LDHAL6CP, CRYBG3, PDZD9, PRDM5, CMSS1, ODF2L, TAMM41, PEAK1, GOLGB1, DNHD1, SMG1P3, GAB1, IGFL4, PXYLP1,
CSPP1, TBC1D32, KMT2E, ZNF445, ZC3H11D, WDPCP, USP34, KCNC4, ZNF470, MAGI2, PCNT, POLR2J3, ATAD2B, SOX5, ZNF782, ALPK1, PCDH9, ERC1, SPEF2, TMEM236, HIPK2, QSER1, KDM5A, RP11-226E21.4, RBSN,
RP11-188C12.2, SECISBP2, ARHGEF9, LYST, SFT2D2, ZNF619, ADGRF1, ZNF141, RIF1, PAXIP1, PCDHB13, SBNO1, FAM228B, C12orf60, SSBP2, PPP1R12B, RPS6KA5, CNTRL, VPS13C, AAK1, SLC27A5, FMO5, KAT6B, SYNE3, DPY19L2P2,
HELB, ZNF621, PABPC1P11, ABCA6, ZNF667, POU2F1, PHC3, SPATA31G1, OLA1P3, AP002962.1, B3GAT1, NR3C2, ZNF585B, XRN1, CLASP2, DNAH7, SULT1C5P, AL023806.1, TFPI, SLC22A25, GSTO2, ANXA13, MKRN5P, CCL28, KIAA0825

Transcription factor: NFX1 (nuclear transcription factor, X-box binding 1)
